Tissue expression cluster 41: Striated muscle - Muscle contraction
Homo sapiens, Human Protein Atlas

Genes (146):
- ADPRHL1 (ADP-ribosylhydrolase like 1)
- AKAP13 (A-kinase anchoring protein 13)
- AKAP6 (A-kinase anchoring protein 6)
- ALPK2 (alpha kinase 2)
- ANK3 (ankyrin 3)
- ANKMY2 (ankyrin repeat and MYND domain containing 2)
- ANXA11 (annexin A11)
- ARL5A (ARF like GTPase 5A)
- ARL6IP5 (ARF like GTPase 6 interacting protein 5)
- ASB18 (ankyrin repeat and SOCS box containing 18)
- ATP5PB (ATP synthase peripheral stalk-membrane subunit b)
- BZW2 (basic leucine zipper and W2 domains 2)
- C3orf18 (chromosome 3 open reading frame 18)
- CAMK2D (calcium/calmodulin dependent protein kinase II delta)
- CAST (calpastatin)
- CCDC93 (CCC complex scaffolding subunit CCDC93)
- CCSER2 (coiled-coil serine rich protein 2)
- CKMT2 (creatine kinase, mitochondrial 2)
- COQ10A (coenzyme Q10A)
- CPT1B (carnitine palmitoyltransferase 1B)
- CRYAB (crystallin alpha B)
- CS (citrate synthase)
- CSRP3 (cysteine and glycine rich protein 3)
- CTNNA3 (catenin alpha 3)
- CUX1 (cut like homeobox 1)
- DCUN1D2 (defective in cullin neddylation 1 domain containing 2)
- DLAT (dihydrolipoamide S-acetyltransferase)
- DMAC2 (distal membrane arm assembly component 2)
- DMPK (DM1 protein kinase)
- DOK7 (docking protein 7)
- DTWD2 (DTW motif tRNA-uridine aminocarboxypropyltransferase 2)
- DUSP3 (dual specificity phosphatase 3)
- EID1 (EP300 interacting inhibitor of differentiation 1)
- EIF1B (eukaryotic translation initiation factor 1B)
- ENSG00000273155
- EXTL3 (exostosin like glycosyltransferase 3)
- FABP3 (fatty acid binding protein 3)
- FAM78A (family with sequence similarity 78 member A)
- FILIP1 (filamin A interacting protein 1)
- FPGT-TNNI3K (FPGT-TNNI3K readthrough)
- FRMD3 (FERM domain containing 3)
- FRY (FRY microtubule binding protein)
- FUNDC2 (FUN14 domain containing 2)
- GFOD1 (Gfo/Idh/MocA-like oxidoreductase domain containing 1)
- GPD1L (glycerol-3-phosphate dehydrogenase 1 like)
- GYPC (glycophorin C (Gerbich blood group))
- HHATL (hedgehog acyltransferase like)
- HK1 (hexokinase 1)
- HRC (histidine rich calcium binding protein)
- HSPB2 (heat shock protein family B (small) member 2)
- HSPB3 (heat shock protein family B (small) member 3)
- HSPB7 (heat shock protein family B (small) member 7)
- IL11RA (interleukin 11 receptor subunit alpha)
- INKA2 (inka box actin regulator 2)
- ITGA7 (integrin subunit alpha 7)
- ITGB1BP2 (integrin subunit beta 1 binding protein 2)
- KCTD9 (potassium channel tetramerization domain containing 9)
- KIAA0232 (KIAA0232)
- KIFBP (kinesin family binding protein)
- KLHL24 (kelch like family member 24)
- KREMEN1 (kringle containing transmembrane protein 1)
- LARGE1 (LARGE xylosyl- and glucuronyltransferase 1)
- LMO7 (LIM domain 7)
- LMOD2 (leiomodin 2)
- LSMEM2 (leucine rich single-pass membrane protein 2)
- MAP3K20 (mitogen-activated protein kinase kinase kinase 20)
- MAP3K7CL (MAP3K7 C-terminal like)
- MAPKAPK3 (MAPK activated protein kinase 3)
- MDH1 (malate dehydrogenase 1)
- MEF2A (myocyte enhancer factor 2A)
- MFN2 (mitofusin 2)
- MIDEAS (mitotic deacetylase associated SANT domain protein)
- MIMS1 (mitochondrial inner membrane structural 1)
- MLIP (muscular LMNA interacting protein)
- MLYCD (malonyl-CoA decarboxylase)
- MRAS (muscle RAS oncogene homolog)
- MRPL10 (mitochondrial ribosomal protein L10)
- MRPS23 (mitochondrial ribosomal protein S23)
- MRS2 (magnesium transporter MRS2)
- MYH7B (myosin heavy chain 7B)
- MYL12A (myosin light chain 12A)
- MYL2 (myosin light chain 2)
- MYL3 (myosin light chain 3)
- MYLK3 (myosin light chain kinase 3)
- MYOM2 (myomesin 2)
- MYOZ2 (myozenin 2)
- NDUFAF4 (NADH:ubiquinone oxidoreductase complex assembly factor 4)
- NEXN (nexilin F-actin binding protein)
- NFU1 (NFU1 iron-sulfur cluster scaffold)
- NIPSNAP3B (nipsnap homolog 3B)
- NKIRAS2 (NFKB inhibitor interacting Ras like 2)
- NMRK2 (nicotinamide riboside kinase 2)
- NNT (nicotinamide nucleotide transhydrogenase)
- NOAZFP (nucleolar atypical zinc finger)
- PATJ (PATJ crumbs cell polarity complex component)
- PDHA1 (pyruvate dehydrogenase E1 subunit alpha 1)
- PDK2 (pyruvate dehydrogenase kinase 2)
- PIP4P2 (phosphatidylinositol-4,5-bisphosphate 4-phosphatase 2)
- POPDC1 (popeye domain cAMP effector 1)
- PPTC7 (protein phosphatase targeting COQ7)
- PRKAA2 (protein kinase AMP-activated catalytic subunit alpha 2)
- PRKAG1 (protein kinase AMP-activated non-catalytic subunit gamma 1)
- PRR32 (proline rich 32)
- PRUNE1 (prune exopolyphosphatase 1)
- RAB21 (RAB21, member RAS oncogene family)
- RCAN2 (regulator of calcineurin 2)
- RDH14 (retinol dehydrogenase 14)
- RHOQ (ras homolog family member Q)
- RILPL1 (Rab interacting lysosomal protein like 1)
- RNF103-CHMP3 (RNF103-CHMP3 readthrough)
- RNF115 (ring finger protein 115)
- S100A1 (S100 calcium binding protein A1)
- SGCD (sarcoglycan delta)
- SGCG (sarcoglycan gamma)
- SLC25A12 (solute carrier family 25 member 12)
- SLC25A30 (solute carrier family 25 member 30)
- SLC25A4 (solute carrier family 25 member 4)
- SLC41A1 (solute carrier family 41 member 1)
- SMIM30 (small integral membrane protein 30)
- SMPX (small muscle protein X-linked)
- SMYD2 (SET and MYND domain containing 2)
- SNAPC3 (small nuclear RNA activating complex polypeptide 3)
- SSPN (sarcospan)
- STAU2 (staufen double-stranded RNA binding protein 2)
- SYNPO2L (synaptopodin 2 like)
- TCF15 (transcription factor 15)
- TCP11L2 (t-complex 11 like 2)
- THBS4 (thrombospondin 4)
- TIMMDC1 (translocase of inner mitochondrial membrane domain containing 1)
- TLE5 (TLE family member 5, transcriptional modulator)
- TMEM178B (transmembrane protein 178B)
- TMEM182 (transmembrane protein 182)
- TMEM65 (transmembrane protein 65)
- TMLHE (trimethyllysine hydroxylase, epsilon)
- TMOD1 (tropomodulin 1)
- TOM1L2 (target of myb1 like 2 membrane trafficking protein)
- TPM1 (tropomyosin 1)
- TRIM55 (tripartite motif containing 55)
- UBE3B (ubiquitin protein ligase E3B)
- UBXN2A (UBX domain protein 2A)
- USP28 (ubiquitin specific peptidase 28)
- VDAC2 (voltage dependent anion channel 2)
- VPS8 (VPS8 subunit of CORVET complex)
- WIPI1 (WD repeat domain, phosphoinositide interacting 1)
- XIRP1 (xin actin binding repeat containing 1)
- YAF2 (YY1 associated factor 2)
